microRNA set: Slc35e3
Species: Mus musculus
Database: miEAA, NPInter mature

microRNAs (8):
- mmu-miR-16-1-3p
- mmu-miR-1971
- mmu-miR-1981-5p
- mmu-miR-201-5p
- mmu-miR-3471
- mmu-miR-466f-3p
- mmu-miR-503-3p
- mmu-miR-690
